# quercetin catabolic process (GO:1901733)

Organism: Homo sapiens
Source: miEAA, GO Annotations indirect mature

microRNAs (1):
hsa-miR-671-5p
